# tRNA (adenine(58)-N1)-methyltransferase activity

Organism: Candida albicans SC5314
Source: Gene Ontology annotations
Aspect: molecular function
Evidence codes: IBA biological aspect of ancestor

Catalysis of the reaction: adenosine(58) in tRNA + S-adenosyl-L-methionine = H+ + N(1)-methyladenosine(58) in tRNA + S-adenosyl-L-homocysteine.

Genes annotated directly (1):
- CAALFM_CR08940WA (tRNA 1-methyladenosine methyltransferase subunit): enables, IBA

Identifier: GO:0160107
Synonyms: tRNA (adenine(58)-N(1))-methyltransferase activity; tRNA (m(1)A(58)) methyltransferase; tRNA m(1)A(58) methyltransferase
Parent terms: is a tRNA (adenine) methyltransferase activity
